Organism: Homo sapiens
Source: DGIdb

Targets (5):
- AKT1 (AKT serine/threonine kinase 1): negative modulator; ChEMBL
- AKT2 (AKT serine/threonine kinase 2): negative modulator; ChEMBL
- AKT3 (AKT serine/threonine kinase 3): negative modulator; ChEMBL
- PIK3CA (phosphatidylinositol-4,5-bisphosphate 3-kinase catalytic subunit alpha): JAX-CKB
- PTEN (phosphatase and tensin homolog): JAX-CKB

Compound: TAS-117
